# spermatogenic failure 64

Organism: Homo sapiens
Source: Alliance of Genome Resources disease annotations
Evidence codes: IAGP association of genotype and phenotype

A spermatogenic failure characterized by male infertility due to oligoasthenoteratozoospermia or nonobstructive azoospermia that has material basis in homozygous or compound heterozygous mutation in the FBXO43 gene on chromosome 8q22.2.

Associated genes (1):
- FBXO43 (F-box protein 43): implicated, IAGP

Identifier: DOID:0112353
Synonyms: SPGF64
Parent terms: is a autosomal recessive disease; is a spermatogenic failure
